CD27
Homo sapiens, Harmonizome dataset Pathway Commons Protein-Protein Interactions

CD27 molecule. The protein encoded by this gene is a member of the TNF-receptor superfamily. This receptor is required for generation and long-term maintenance of T cell immunity. It binds to ligand CD70, and plays a key role in regulating B-cell activation and immunoglobulin synthesis. This receptor transduces signals that lead to the activation of NF-kappaB and MAPK8/JNK. Adaptor proteins TRAF2 and TRAF5 have been shown to mediate the signaling process of this receptor. CD27-binding protein (SIVA), a proapoptotic protein, can bind to this receptor and is thought to play an important role in the apoptosis induced by this receptor. [provided by RefSeq, Jul 2008] (NCBI Entrez Gene Database, 939)

Link: http://www.ncbi.nlm.nih.gov/gene/939
Set type: interacting protein
Association: protein-protein associations from low-throughput or high-throughput protein-protein interaction data
Measurement: association by data aggregation

Genes (10):
CD5, CD70, ELAVL1, NRF1, SIVA1, TRAF1, TRAF2, TRAF3, TRAF5, UHRF2
